Organism: Homo sapiens
Source: Harmonizome dataset DisGeNET Gene-Disease Associations
Set type: disease
Association: gene-disease associations curated from genetic association studies
Measurement: genetic association by data aggregation from genome-wide association and other genetic association studies

Genes (48):
ACE, ADA2, AGT, AGTR1, B4GALNT1, CDKN1B, CYP11B1, CYP7B1, DERL2, EMX2, FGFR2, GATA1, GLB1, HGD, LMNB1, NFIA, NR3C2, NSD1, PAX2, RAG1, REN, ROBO2, RPGRIP1L, RPL11, RPL15,
RPL18, RPL26, RPL27, RPL35, RPL35A, RPL5, RPS10, RPS15A, RPS17, RPS19, RPS24, RPS26, RPS27, RPS28, RPS29, RPS7, SCNN1G, TRRAP, TSR2, UMOD, VEGFA, WFS1, ZMIZ1

Gene list: Abnormality Of The Urinary System
An abnormality of the urinary system. (Human Phenotype Ontology, HP_0000079)
Link: https://www.disgenet.org/browser/0/1/0/C4021821
